Organism: Homo sapiens
Source: DSigDB
Evidence: text mining of abstracts

Genes named with it (4):
- ALB (albumin): PMID 24953762, 22056148, 20598905, 24808541, 24953760
- CEACAM1 (CEA cell adhesion molecule 1): PMID 20814807, 20438515, 22845174, 23586511, 24012609
- FGF23 (fibroblast growth factor 23): PMID 23471131, 23471131, 23740131, 21771755, 24818573, 24818573
- PTH (parathyroid hormone): PMID 23615577, 24953762, 24953759, 23586506, 23586512, 23740131

Compound: Lanthanum Carbonate
